Organism: Caenorhabditis elegans
Source: Alliance of Genome Resources curated wild-type expression

Genes expressed here (1):
- glna-1 (glutaminase): (Nematoda Life Stage, in situ reporter) PMID:11997343

Structure: mc3DL
Pharyngeal marginal cell
Identifier: WBbt:0004295
Parent terms: is a mc3 precursor
